# WP_AMP_ACTIVATED_PROTEIN_KINASE_SIGNALING

Organism: Homo sapiens
Source: MSigDB 2026.2.Hs, WikiPathways

AMP activated protein kinase signaling

Members (67):
- GYS1 (glycogen synthase 1)
- FASN (fatty acid synthase)
- CAMKK1 (calcium/calmodulin dependent protein kinase kinase 1)
- INS-IGF2 (INS-IGF2 readthrough)
- SLC2A4 (solute carrier family 2 member 4)
- PRKACG (protein kinase cAMP-activated catalytic subunit gamma)
- CCNB1 (cyclin B1)
- CCNA2 (cyclin A2)
- RPS6KB2 (ribosomal protein S6 kinase B2)
- HMGCR (3-hydroxy-3-methylglutaryl-CoA reductase)
- ADRA1B (adrenoceptor alpha 1B)
- LEPR (leptin receptor)
- EIF4EBP1 (eukaryotic translation initiation factor 4E binding protein 1)
- LIPE (lipase E, hormone sensitive type)
- EEF2 (eukaryotic translation elongation factor 2)
- TP53 (tumor protein p53)
- CPT1A (carnitine palmitoyltransferase 1A)
- PIK3CG (phosphatidylinositol-4,5-bisphosphate 3-kinase catalytic subunit gamma)
- PIK3R1 (phosphoinositide-3-kinase regulatory subunit 1)
- AKT2 (AKT serine/threonine kinase 2)
- CAMKK2 (calcium/calmodulin dependent protein kinase kinase 2)
- ADIPOR1 (adiponectin receptor 1)
- EEF2K (eukaryotic elongation factor 2 kinase)
- CPT1B (carnitine palmitoyltransferase 1B)
- INSR (insulin receptor)
- HNF4A (hepatocyte nuclear factor 4 alpha)
- TSC1 (TSC complex subunit 1)
- LEP (leptin)
- CDKN1A (cyclin dependent kinase inhibitor 1A)
- STK11 (serine/threonine kinase 11)
- ADIPOR2 (adiponectin receptor 2)
- PIK3CA (phosphatidylinositol-4,5-bisphosphate 3-kinase catalytic subunit alpha)
- ELAVL1 (ELAV like RNA binding protein 1)
- PIK3CD (phosphatidylinositol-4,5-bisphosphate 3-kinase catalytic subunit delta)
- CPT1C (carnitine palmitoyltransferase 1C)
- PRKACB (protein kinase cAMP-activated catalytic subunit beta)
- MTOR (mechanistic target of rapamycin kinase)
- PRKAB2 (protein kinase AMP-activated non-catalytic subunit beta 2)
- ACACB (acetyl-CoA carboxylase beta)
- PRKAA1 (protein kinase AMP-activated catalytic subunit alpha 1)
- PRKAG2 (protein kinase AMP-activated non-catalytic subunit gamma 2)
- PIK3R3 (phosphoinositide-3-kinase regulatory subunit 3)
- PFKFB3 (6-phosphofructo-2-kinase/fructose-2,6-biphosphatase 3)
- ADIPOQ (adiponectin, C1Q and collagen domain containing)
- STRADA (STE20 related adaptor alpha)
- CCNA1 (cyclin A1)
- ACACA (acetyl-CoA carboxylase alpha)
- CAB39 (calcium binding protein 39)
- PPARGC1B (PPARG coactivator 1 beta)
- PRKAG3 (protein kinase AMP-activated non-catalytic subunit gamma 3)
- CRTC2 (CREB regulated transcription coactivator 2)
- PIK3C3 (phosphatidylinositol 3-kinase catalytic subunit type 3)
- RPS6KB1 (ribosomal protein S6 kinase B1)
- SLC2A4RG (SLC2A4 regulator)
- RPTOR (regulatory associated protein of MTOR complex 1)
- GYS2 (glycogen synthase 2)
- STRADB (STE20 related adaptor beta)
- PRKAG1 (protein kinase AMP-activated non-catalytic subunit gamma 1)
- PIK3CB (phosphatidylinositol-4,5-bisphosphate 3-kinase catalytic subunit beta)
- PRKAA2 (protein kinase AMP-activated catalytic subunit alpha 2)
- AKT1 (AKT serine/threonine kinase 1)
- PLCB1 (phospholipase C beta 1)
- PIK3R2 (phosphoinositide-3-kinase regulatory subunit 2)
- SREBF1 (sterol regulatory element binding transcription factor 1)
- TSC2 (TSC complex subunit 2)
- ADRA1A (adrenoceptor alpha 1A)
- PRKAB1 (protein kinase AMP-activated non-catalytic subunit beta 1)

Exact source: WP1403
